# mRNA pseudouridine synthesis

Organism: Dictyostelium discoideum
Source: Gene Ontology annotations
Aspect: biological process
Evidence codes: IBA biological aspect of ancestor

The intramolecular conversion of uridine to pseudouridine in an mRNA molecule.

Genes annotated directly: involved in, IBA (6):
- DDB_G0286567 (hypothetical protein)
- pus1 (tRNA pseudouridylate synthase)
- pus3 (tRNA pseudouridylate synthase)
- DDB_G0283061 (hypothetical protein)
- DDB_G0281619 (tRNA pseudouridine synthase)
- nola4 (DKCLD domain-containing protein)

Identifier: GO:1990481
Synonyms: mRNA pseudouridylation
Parent terms: is a pseudouridine synthesis; is a mRNA modification
